Organism: Mus musculus
Source: miEAA, miRTarBase mature

microRNAs (4):
mmu-miR-1195 mmu-miR-3961 mmu-miR-3089-5p mmu-miR-1199-5p

microRNA set: Slc25a27
